# abnormally ruffled dorsal fin

Organism: Xenopus laevis
Source: Xenbase phenotype annotations

Abnormal(ly) ruffled of dorsal fin (Temporary definition).

Genes whose perturbation gives this phenotype (4):
- ets1.L (v-ets avian erythroblastosis virus E26 oncogene homolog 1 L homeolog): morpholino injection PMID:26198637
- ets1.S (v-ets avian erythroblastosis virus E26 oncogene homolog 1 S homeolog): morpholino injection PMID:26198637
- szl.L (sizzled L homeolog): morpholino injection PMID:22863744
- szl.S (sizzled S homeolog): morpholino injection PMID:22863744

Identifier: XPO:0115659
